# cellular bud tip

Organism: Homo sapiens
Source: Harmonizome dataset COMPARTMENTS Text-mining Protein Localization Evidence Scores
Set type: cellular component
Association: protein-cellular component associations from automated text-mining of biomedical literature
Measurement: association by text-mining

The end of a cellular bud distal to the site of attachment to the mother cell. (Gene Ontology, GO_0005934)

Genes (46):
MSMP, EXOC3, EXOC5, EXOC6, EDAR, EXOC2, BUD13, ARHGAP1, CDC42, NKX3-1, SEPTIN5, MOB2, PTCH2, STK38, VPS8, HOXB7, FBXW7, WNT3, WNT10B, PFN4, PFN2, PFN1, SUPT4H1, SFTPA1, BIN1,
RAP2B, EXOC7, SUPT5H, SAR1A, ARF3, RAB1B, DDX47, SIRT7, SIRT4, SIRT5, SIRT6, FGF4, AMPH, MAP2K1, NME1-NME2, SIRT2, MCF2, SIRT3, NME2, FGFR2, EIF4G1
